Organism: Homo sapiens
Source: miEAA, NPInter mature

microRNAs (6):
hsa-miR-4314, hsa-miR-205-3p, hsa-miR-214-3p, hsa-miR-1248, hsa-miR-483-3p, hsa-miR-548o-3p

microRNA set: WDR91
